Ovol2 (ovo like zinc finger 2)
Mus musculus, TransmiR v3, ChIP-seq

Level 1: binding at a predicted promoter (5):
- mmu-mir-101c
- mmu-mir-103-2
- mmu-mir-12195
- mmu-mir-6935
- mmu-mir-706

Level 2: binding at a promoter supported by high-throughput data (1):
- mmu-mir-350
